microRNA: hsa-miR-27a-3p (part 2 of 4)
Species: Homo sapiens
Database: DIANA-TarBase v9

Targets supported by HITS-CLIP, PAR-CLIP, continued:
CDC16, CDC42, CDC42BPA, CDC6, CDH7, CDK12, CDK13, CDK16, CDK17, CDK2, CDK6, CDKN1A, CDON, CDS2, CDV3, CDYL, CEBPG, CEBPZ, CELF1, CELSR3, CENATAC, CENPF, CENPT, CEP120, CEP128,
CEP135, CEP164, CEP192, CEP295, CEP350, CEP97, CERS2, CFAP97, CFL2, CGAS, CGGBP1, CGN, CHD1L, CHD3, CHD4, CHD5, CHD7, CHD8, CHD9, CHEK1, CHERP, CHKA, CHML, CHMP1A, CHMP2B,
CHORDC1, CHPT1, CIAPIN1, CILK1, CIPC, CIRBP, CISH, CIT, CKAP5, CLCC1, CLDN3, CLIP1, CLIP4, CLK1, CLK2, CLSTN1, CLUH, CMAS, CMSS1, CMTR2, CMYA5, CNBP, CNOT1, CNOT6, CNOT8,
CNOT9, CNTLN, CNTROB, COA6, COG3, COG5, COL1A2, COL6A1, COPS3, COX6B1, CPD, CPEB3, CPEB4, CPNE1, CPOX, CPSF6, CRACD, CREBBP, CREBL2, CREBRF, CRNKL1, CROT, CRTAP, CRTC3, CRY2,
CSDE1, CSE1L, CSNK1A1, CSNK1G1, CSNK2A1, CSPP1, CSRNP1, CSRNP2, CSRNP3, CTBP1, CTCF, CTNNA1, CTNNB1, CTNND1, CTSB, CTSD, CTTNBP2, CTTNBP2NL, CUL1, CUL2, CUL4B, CUL5, CXCL5, CXXC1, CYB561,
CYB5R1, CYFIP1, CYP1B1, CYRIB, DAG1, DALRD3, DAP3, DAZAP1, DBI, DBN1, DCAF12, DCAF15, DCAF5, DCLRE1A, DCP1A, DCPH1, DCTN1, DCTN5, DCUN1D2, DCUN1D4, DDAH1, DDB1, DDX1, DDX18, DDX20,
DDX3Y, DDX42, DDX47, DDX6, DEDD, DEK, DENND2C, DENND2D, DENND4A, DENND5A, DENND5B, DEPDC1B, DERL1, DGCR2, DGCR8, DHCR24, DHRS7, DHTKD1, DHX30, DHX36, DHX57, DICER1, DIDO1, DIP2A, DISP1,
DLG1, DLG3, DLG5, DLST, DMD, DNAJA3, DNAJB14, DNAJB6, DNAJC13, DNAJC2, DNAJC27, DNAJC5, DNM1L, DNMBP, DNMT1, DNMT3A, DNTTIP2, DOCK5, DOCK6, DOCK7, DOCK8, DOP1A, DORIP1, DPF1, DPF2,
DPH1, DPH5, DPP8, DPY19L3, DROSHA, DSC3, DST, DTL, DUS1L, DUSP16, DUSP8, DUT, DYNC1LI2, DYRK1A, E2F1, E2F8, ECHDC1, ECI2, ECT2, EDC3, EDEM1, EDRF1, EFHD2, EFNA3, EFTUD2,
EGFR, EGLN1, EGR1, EHD1, EHMT1, EHMT2, EIF2AK4, EIF2B4, EIF3D, EIF4G2, EIF5, EIF5AL1, EIF6, ELAVL1, ELF1, ELF2, ELFN2, ELK1, ELK4, ELOA, ELOC, ELOVL1, ELOVL5, ELOVL6, ELP6,
EMG1, EML4, EMP2, ENAH, ENSG00000250644, ENSG00000263020, ENSG00000282988, ENTPD6, ENTREP3, EPAS1, EPB41L1, EPC1, EPCAM, EPG5, EPHA2, EPS15, EPS15L1, EPS8, ERBIN, ERCC6L2, ERLEC1, ERP29, ESCO1, ESD, ESPL1,
ETS1, ETS2, EVI5, EXOC1, EXOC4, EXOSC1, EXOSC8, EXPH5, EYA4, EZH1, EZR, F3, FAF2, FAM117A, FAM13B, FAM168B, FAM169A, FAM171A1, FAM199X, FAM20B, FAM217B, FAM219A, FAM222A, FAM222B, FAM76B,
FAM78A, FAM91A1, FARSA, FASTKD5, FAT1, FAT2, FAT4, FBRS, FBRSL1, FBXL4, FBXO11, FBXO28, FBXO30, FBXO45, FBXO46, FBXO48, FBXW2, FBXW5, FEN1, FGD4, FGF1, FJX1, FKBP5, FKBP9, FLRT2,
FLRT3, FMR1, FNBP1, FNBP1L, FNDC3A, FNDC3B, FNIP2, FOS, FOXJ3, FOXN2, FOXO3, FOXP4, FRAS1, FRK, FRMD6, FRS2, FRYL, FSTL5, FTO, FUBP3, FUCA1, FUT4, FXR1, FXR2, FZD3,
G3BP1, GAB1, GABARAPL2, GABRD, GALNT1, GALNT2, GALNT5, GALNTL6, GAN, GANAB, GAREM1, GARRE1, GASK1B, GATA2, GATA3, GATA6, GATC, GBF1, GCNT2, GDA, GDAP2, GDI1, GEMIN4, GET4, GFER,
GGA1, GHITM, GIGYF1, GIPC1, GJA1, GJA3, GLG1, GLO1, GLUL, GMFB, GMPPB, GNA12, GNA13, GNAS, GNB1, GNB2, GNG12, GNL1, GNL2, GNPNAT1, GOLGA8A, GOLGB1, GOLM1, GOLPH3L, GON4L,
GORASP1, GOSR1, GPANK1, GPAT4, GPATCH11, GPATCH2L, GPD2, GPNMB, GPR156, GPR176, GPS1, GRAMD1A, GRB2, GREB1L, GRK4, GRN, GRPEL2, GRSF1, GRWD1, GSE1, GSTCD, GTF2A1, GTF2H3, GTF2H5, GTF3C1,
GTF3C2, GTF3C4, GTPBP10, GUCD1, GXYLT1, GZF1, H1-5, HADHA, HAPSTR1, HARS1, HAT1, HBP1, HCFC1, HCFC2, HCN3, HDAC1, HDLBP, HEATR1, HEATR5A, HECA, HECTD4, HELQ, HELZ, HERC1, HERC4,
HHIP, HIPK1, HIPK3, HIRA, HIVEP1, HIVEP2, HIVEP3, HK1, HK2, HLA-B, HLA-DRA, HMBOX1, HMGB3, HMGCS1, HMGXB4, HNRNPA0, HNRNPA3, HNRNPF, HNRNPK, HNRNPL, HNRNPLL, HNRNPUL1, HOOK1, HOXC11, HP1BP3,
HS2ST1, HSD17B12, HSDL1, HSDL2, HSP90AB1, HSPA4, HSPD1, HTATSF1, HUWE1, HYCC2, HYOU1, IARS1, ICMT, ID2, ID4, IER5L, IFIT1, IFNAR1, IGF1R, IGF2BP2, IGF2R, IGHMBP2, IGSF9, IL13RA1, IL17RD,
IL27RA, IL6R, IL6ST, ILF3, ILK, IMP4, INA, INF2, ING1, INIP, INO80, INO80D, INSR, INTS12, INTS3, INTU, IP6K1, IPMK, IPO13, IPO5, IPO8, IRF3, IRF4, IRGQ, ITCH,
ITGAV, ITGB5, ITGB8, ITPR1, ITPR2, ITPRID2, ITPRIPL1, IVD, JADE2, JAG1, JAG2, JAK1, JAZF1, JOSD1, JPT2, JUN, JUNB, JUP, KARS1, KAT6B, KBTBD2, KBTBD4, KBTBD6, KBTBD8, KCNB2,
KCTD2, KDM1A, KDM3A, KDM3B, KDM4A, KDM6B, KDM7A, KIAA0232, KIAA0319L, KIAA1549, KIDINS220, KIF11, KIF13A, KIF1A, KIF1C, KIF20A, KIF20B, KIF21B, KIF23, KIF2A, KIF2C, KIF3B, KLF10, KLF11, KLF2,
KLF3, KLF9, KLHDC10, KLHDC3, KLHDC4, KLHL20, KLHL25, KLHL27, KLHL36, KLHL8, KLHL9, KMT2A, KMT2D, KMT5B, KMT5C, KNTC1, KPNA1, KPNA3, KPNA6, KRAS, KRCC1, KRT222, KSR1, KTN1, KYAT1,
LAMA1, LAMA5, LAMB2, LAMC3, LAMP2, LAP3, LARP1, LARP4, LARP4B, LASP1, LBR, LCOR, LCORL, LDB1, LDLR, LDLRAD4, LENG8, LETM1, LGALSL, LGR4, LIG1, LIMA1, LIMCH1, LIMS2, LIN54,
LIN7C, LIN9, LIPT2, LLGL2, LLPH, LMAN1, LMNB2, LOC128125816, LONRF1, LPIN1, LPP, LRBA, LRIG2, LRP12, LRP2, LRP3, LRP6, LRP8, LRRC58, LRRC8A, LRRC8D, LSAMP, LSM8, LSR, LTA4H,
LTBP1, LTBP2, LTN1, LUZP1, LY6G5B, LYPD3, LYSMD3, LYST, LZTS3, M6PR, MACROH2A1, MAD2L1BP, MAGI3, MALT1, MAML1, MAN1A1, MANF, MAP1B, MAP3K11, MAP3K3, MAP3K7, MAP4, MAP4K3, MAPK14, MAPK1IP1L,
MAPK6, MAPK8IP3, MARCHF3, MARCHF5, MARCHF7, MARCKS, MARK3, MARS2, MARVELD2, MASTL, MAU2, MAVS, MAZ, MBD1, MBD2, MBD6, MBNL2, MBOAT2, MBTD1, MCL1, MCM10, MCM7, MDC1, MDGA1, MDH2,
MDM4, MDN1, MED1, MED12, MED13, MED14, MED15, MED20, MED28, MEF2A, MEF2B, MEF2C, MEF2D, MEGF8, MEPCE, MET, METAP1, METAP2, METTL9, MEX3A, MFGE8, MFHAS1, MFN2, MFSD8, MGA,
MGAT3, MGAT5B, MICAL3, MID1IP1, MIDEAS, MIER2, MIGA1, MIMS1, MINDY2, MIOS, MIS12, MKLN1, MLLT1, MLLT10, MLLT3, MLPH, MMGT1, MMRN1, MON2, MORC3, MOSPD2, MPPED1, MPRIP, MPZL1, MRPL20,
MRPL9, MRPS16, MRPS18B, MRPS30, MRPS34, MRPS35, MRPS7, MRTFA, MRTFB, MSANTD7, MSH6, MSI1, MSI2, MTA3, MTARC1, MTCH1, MTF2, MTFR2, MTMR1, MTMR3, MTUS1, MTX3, MUC5B, MXD1, MYB,
MYCBP2, MYD88, MYEF2, MYH10, MYLK, MYNN, MYO5A, MYO9A, MZT1, NAA10, NAA30, NAA60, NAAA, NABP1, NACC1, NACC2, NANS, NAP1L1, NAP1L4, NAP1L5, NAV1, NBN, NCAPG, NCAPH, NCDN,
NCK2, NCOA2, NCOA3, NCOA4, NCOA5, NCOR1, NDC1, NDRG1, NDRG4, NDST1, NDUFA3, NDUFAF6, NDUFC2, NDUFS4, NDUFV1, NECAB1, NECAP1, NEK3, NEK4, NEK6, NES, NEURL4, NEXN, NFATC3, NFE2L1,
NFIX, NFKB1, NFKB2, NFYA, NIBAN1, NIFK, NIN, NINJ1, NIPBL, NKTR, NKX3-1, NLRX1, NME1, NME1-NME2, NMT1, NOC2L, NOCT, NOL8, NONO, NOP2, NOP58, NOP9, NOTCH1, NOTCH3, NPC1,
NPLOC4, NPTX2, NR1D2, NR2C2, NR2F2, NR2F6, NR3C1, NR5A2, NR6A1, NRARP, NRBP1, NRF1, NRIP1, NRP1, NRP2, NSD1, NSD2, NSD3, NT5C2, NT5DC3, NTRK2, NUDT21, NUDT3, NUMBL, NUP155,
NUP188, NUP205, NUP214, NUP62, NUP93, NUP98, NUS1, NXF1, NXT2, OAZ1, ODC1, ODF2, OGA, OGDH, OLA1, ONECUT2, ORC5, ORMDL1, ORMDL3, OSBPL11, OSBPL1A, OSBPL6, OSCP1, OSMR, OTUD6B,
OXR1, P2RX4, P3H3, P3H4, P4HB, PABPC4, PABPN1, PACSIN2, PAIP1, PAIP2, PAIP2B, PAK2, PALLD, PALS1, PALS2, PAMR1, PAN3, PANK1, PANK4, PAQR5, PARK7, PARP2, PARPBP, PATZ1, PBRM1,
PBX3, PBXIP1, PCDH17, PCDH7, PCDH9, PCDHA10, PCDHGC3, PCGF3, PCGF5, PCM1, PCMTD2, PCNT, PCNX1, PCNX4, PDE12, PDE3A, PDE3B, PDHX, PDIA6, PDIK1L, PDLIM1, PDLIM5, PDPK1, PDS5A, PDXK,
PEA15, PEAK1, PEBP1, PER2, PEX1, PEX19, PEX5, PFAS, PFKFB2, PFKFB3, PFKFB4, PFKM, PFKP, PGAP4, PGBD5, PGGHG, PGM2, PHACTR4, PHB1, PHC2, PHF1, PHF12, PHF13, PHF20, PHF5A,
PHF6, PHGDH, PHLPP2, PHPT1, PICALM, PIEZO1, PIGO, PIGP, PIGS, PIK3C3, PIK3CA, PIK3CB, PIK3R3, PIKFYVE, PIM3, PIP4K2C, PIP4P1, PIP5K1A, PIP5K1C, PITHD1, PITPNA, PJA2, PKIA, PKM, PKP4,
PLAG1, PLAGL1, PLAGL2, PLAU, PLCE1, PLCXD1, PLEKHA1, PLEKHA8, PLEKHF2, PLEKHH1, PLEKHM3, PLOD2, PLOD3, PLPPR2, PLXNA1, PLXNA2, PLXNB2, PMEPA1, PMF1, PMPCB, PNISR, PNMA5, PNPLA6, POFUT1, POGLUT3,
POGZ, POLDIP3, POLE, POLQ, POLR2D, POLR2H, POLR3A, POM121, POM121C, POMGNT1, POMK, PON2, POP4, POPDC3, PPA1, PPARGC1B, PPAT, PPIG, PPIL2, PPIL4, PPIP5K2, PPM1A, PPM1H, PPM1K, PPP1R10,
PPP1R12A, PPP1R12C, PPP1R3B, PPP1R8, PPP1R9B, PPP2R1A, PPP2R1B, PPP3R1, PPP6C, PPP6R3, PRAG1, PRDM2, PRDM4, PRDX2, PRELID3A, PREP, PREX1, PRICKLE1, PRICKLE2, PRKAA1, PRKAA2, PRKCD, PRKCI, PRKCSH, PRKD2,
PRMT2, PRMT5, PRORP, PRPF3, PRPF4, PRR11, PRR14L, PRR3, PRRC2C, PRRG1, PSD3, PSEN1, PSMA7, PSMB4, PSMC3, PSMC4, PSMC6, PSMD1, PSMD11, PSMD12, PSMD14, PSMD2, PSMD9, PSME3, PSME3IP1,
PSME4, PSMG2, PSRC1, PTBP2, PTBP3, PTCD3, PTCH1, PTGES2, PTGFRN, PTK2, PTK7, PTP4A2, PTPDC1, PTPN18, PTPN3, PTPN4, PTPRA, PTPRF, PTPRG, PTPRJ, PTPRM, PTTG1IP, PUM2, PURB, PVR,
PXK, PYCR1, PYGL, QRICH1, QSER1, R3HDM1, RAB11FIP1, RAB11FIP2, RAB12, RAB22A, RAB30, RAB35, RAB3B, RAB3GAP2, RAB4A, RAB5B, RAB8B, RABEP1, RABGAP1, RABGAP1L, RABGEF1, RABL6, RAC1, RAD21, RAD23B,
RAD54B, RAD54L2, RAE1, RAF1, RAI14, RALGAPB, RALGDS, RANBP6, RANGAP1, RAP1B, RAP1GAP, RAP2A, RAP2B, RAPGEF2, RAPH1, RARA, RARG, RASAL2, RASEF, RBBP5, RBBP6, RBM12, RBM12B, RBM15, RBM15B,
RBM19, RBM23, RBM25, RBM26, RBM3, RBM34, RBM38, RBM48, RBM4B, RBMS2, RBSN, RC3H1, RC3H2, RCAN1, RCBTB1, RCC2, RCOR1, RDX, RECQL4, REEP1, REEP4, REEP5, RELT, RERE, RESF1,
RETREG2, RETREG3, REV3L, REXO1, RFX7, RFXANK, RGL1, RHBDF1, RHOA, RIC1, RIMOC1, RIOK1, RIT1, RITA1, RLF, RLIM, RMDN1, RMND5A, RMND5B, RMP24, RNF10, RNF145, RNF146, RNF19A, RNF19B,
RNF2, RNF41, RNMT, RNPEPL1, RO60, RPA1, RPAIN, RPAP2, RPF1, RPIA, RPL15, RPL27, RPL28, RPL7L1, RPN1, RPRD2, RPS14, RPS25, RPS5, RPTOR, RRAGC, RREB1, RRM2, RRP7A, RSRC2,
RTCB, RTF2, RUBCN, RUSC1, RWDD1, RXRB, RYBP, S100A16, S100A4, S100A9, S100PBP, SAFB2, SALL4, SAMD12, SAP30BP, SAR1A, SARAF, SARS1, SART1, SASH1, SAV1, SBNO1, SC5D, SCAF11, SCAMP3,
SCAP, SCARB2, SCO1, SCRIB, SCRN1, SCYL1, SCYL3, SDAD1, SDC1, SEC14L1, SEC22A, SEC23B, SEC24A, SEC24B, SEC31A, SEC62, SEL1L3, SELENOT, SEMA4C, SEMA4G, SENP1, SENP2, SENP5, SEPHS2, SEPTIN7,
SERAC1, SERP1, SERPINB9, SESN1, SESN3, SETD2, SETD3, SETD5, SETDB1, SETX, SF1, SF3A1, SF3B1, SF3B6, SFPQ, SFT2D2, SFXN1, SGIP1, SGPP1, SGTA, SH2B1, SH3BP2, SH3BP4, SH3KBP1, SH3RF1,
SH3TC2, SHB, SHC1, SHISA5, SHOC2, SHQ1, SIK2, SIK3, SIPA1L1, SIPA1L3, SIRT1, SKI, SKIL, SLC12A6, SLC12A7, SLC15A4, SLC16A1, SLC17A5, SLC20A1, SLC22A23, SLC24A3, SLC25A25, SLC25A29, SLC25A3, SLC25A39,
SLC25A44, SLC27A4, SLC30A1, SLC30A7, SLC33A1, SLC35A3, SLC35A5, SLC36A1, SLC37A3, SLC38A7, SLC39A11, SLC39A6, SLC44A2, SLC5A3, SLC66A2, SLC6A6, SLC7A1, SLC7A2, SLC7A6, SLC9A1, SLC9A6, SLCO4A1, SLIT2, SLITRK1, SLTM,
SMAD1, SMAD2, SMAD3, SMAD4, SMAD5, SMARCA2, SMARCA4, SMARCA5, SMC5, SMCR8, SMG5, SMG7, SMG8, SMIM10L1, SMIM26, SMIM8, SMNDC1, SMPD4, SMS, SNAI2, SNCG, SNN, SNRNP48, SNRNP70, SNRPG,
SNTB2, SNUPN, SNX10, SNX12, SNX25, SOCS4, SOCS7, SON, SORL1, SOWAHA, SOX8, SP2, SP3, SP6, SPAST, SPATA13, SPATA2, SPECC1L, SPEG, SPHK2, SPPL2A, SPPL3, SPR, SPRED2, SPRY4,
SPRYD3, SPTAN1, SPTBN1, SPTBN2, SPTY2D1, SRCAP, SREBF2, SREK1, SREK1IP1, SRFBP1, SRI, SRP68, SRP72, SRPK2, SRPRA, SRRD, SRRM1, SRSF2, SRSF3, SRSF4, SRSF9, SS18, SSH2, SSR2, SSR3,
SSRP1, SSU72, ST6GALNAC3, ST6GALNAC6, STAG1, STAG3, STAM2, STARD3NL, STARD7, STAT1, STAT3, STEAP3, STIL, STIM2, STK10, STK35, STK4, STK40, STOM, STRAP, STX16, STX1A, STX3, STX6, STXBP5L,
SUDS3, SUGT1, SULF2, SUMF1, SUN1, SUPT6H, SUPV3L1, SURF4, SUSD1, SUZ12, SV2A, SWT1, SYMPK, SYNCRIP, SYNE2, SYNPO2, SYPL1, SYT1, TAB3, TACC1, TADA3, TAF1, TAF1B, TAF2, TAF5L,
TALDO1, TANC1, TAOK1, TAOK3, TASOR2, TBC1D20, TBC1D9B, TBCCD1, TBL1XR1, TBX3, TCIM, TEAD1, TENM2, TENT5A, TES, TESK1, TET1, TET3, TEX2, TEX264, TFAP2A, TFB2M, TFDP1, TFPI, TFRC,
TGFBR1, TGFBRAP1, TGIF1, THAP1, THOC5, TIA1, TIAL1, TIMCC, TIMELESS, TIMM10, TIMM23, TIMM50, TINAGL1, TIPARP, TLCD3A, TLCD5, TLE2, TLE4, TLN1, TM4SF1, TMCC1, TMED10, TMED4, TMED7-TICAM2, TMED9,
TMEM106B, TMEM109, TMEM121, TMEM121B, TMEM167A, TMEM184B, TMEM185B, TMEM248, TMEM254, TMEM265, TMEM267, TMEM39A, TMEM43, TMEM50A, TMEM50B, TMEM63B, TMSB10, TMTC3, TMTC4, TMUB1, TMX1, TNFAIP3, TNFRSF21, TNIK, TNPO3,
TNRC18, TNRC6B, TNRC6C, TOB2, TOM1L2, TOMM20, TOP1, TOPBP1, TOPORS, TOX4, TP53, TP53BP1, TP53INP1, TP53INP2, TPBG, TPCN1, TPM2, TPP1, TPX2, TRA2A, TRAF3, TRAF4, TRAF6, TRAF7, TRAFD1,
TRAM2, TRAP1, TRAPPC10, TRAPPC9, TRIAP1, TRIM2, TRIM23, TRIM24, TRIM26, TRIM28, TRIM33, TRIM36, TRIM38, TRIM71, TRIP12, TRMT1, TRMU, TRRAP, TSC1, TSEN34, TSLIG2, TSPAN14, TSR1, TSR2, TTC17,
TTC28, TTC3, TTC39B, TTC9C, TTI1, TTLL12, TTLL4, TTN, TUBA1A, TUBB, TUFM, TUT1, TXNDC12, TXNL1, TXNRD1, UBA1, UBAP1, UBAP2, UBAP2L, UBE2D1, UBE2G1, UBE2H, UBE2K, UBE2N, UBE2O,
UBE2V2, UBE2W, UBE3A, UBE4A, UBE4B, UBFD1, UBQLN1, UBR3, UBR5, UBR7, UBTF, UBXN2B, UBXN4, UBXN7, UCK2, UEVLD, UGP2, UHMK1, UHRF2, UIMC1, UNC13A, UNC5B, UNC93B1, UNKL, UPF1,
UQCC1, URB2, USF3, USO1, USP1, USP25, USP30, USP33, USP34, USP38, USP4, USP42, USP51, USP6NL, USP9X, UTP20, UTP25, VAMP2, VAMP3, VAMP7, VANGL1, VAPB, VARS1, VASP, VCAN,
VDAC3, VEZF1, VEZT, VGF, VKORC1L1, VMA12, VPS13A, VPS13B, VPS13D, VPS26B, VPS29, VPS4A, VSIG10, VTI1B, VWA5B2, WARS1, WBP1, WDCP, WDFY2, WDFY3, WDR11, WDR3, WDR33, WDR43, WDR46,
WDR48, WDR6, WDR70, WDR82, WDR90, WDTC1, WIPF1, WIPF2, WNK2, WSB2, WWC1, XPO1, XPO4, XPO5, XPOT, XRCC5, XRN2, XYLT1, YARS1, YES1, YPEL2, YPEL3, YRDC, YWHAB, YWHAQ,
YWHAZ, YY1, YY1AP1, ZBTB17, ZBTB18, ZBTB20, ZBTB34, ZBTB37, ZBTB38, ZBTB39, ZBTB4, ZBTB40, ZBTB42, ZBTB44, ZBTB5, ZBTB6, ZBTB7A, ZC2HC1A, ZC3H11B, ZC3H12A, ZC3H12C, ZC3H4, ZCCHC14, ZCCHC24, ZDHHC17,
ZDHHC18, ZDHHC20, ZDHHC5, ZDHHC7, ZDHHC9, ZER1, ZFHX3, ZFHX4, ZFP1, ZFP37, ZFR, ZFX, ZFY, ZFYVE26, ZHX1, ZKSCAN1, ZMIZ1, ZMPSTE24, ZMYM1, ZMYM2, ZMYM5, ZMYND8, ZNF106, ZNF12, ZNF121,
ZNF136, ZNF142, ZNF148, ZNF207, ZNF236, ZNF24, ZNF254, ZNF264, ZNF292, ZNF318, ZNF362, ZNF384, ZNF431, ZNF443, ZNF460, ZNF484, ZNF512, ZNF516, ZNF530, ZNF532, ZNF547, ZNF560, ZNF562, ZNF567, ZNF574,
ZNF592, ZNF608, ZNF609, ZNF618, ZNF638, ZNF644, ZNF652, ZNF670, ZNF687, ZNF697, ZNF770, ZNF778, ZNF780B, ZNF800, ZNFX1, ZRANB1, ZSWIM8, ZW10, ZWINT, ZXDA, ZXDB, ZYG11B, ZYX, ZZEF1, ZZZ3

Targets supported by HITS-CLIP, PAR-CLIP, qCLASH (570):
DYRK2, DENND1B, BTG2, JARID2, ATP5F1B, TASOR, LAPTM4A, ANP32A, KCNK1, ACTR2, PDIA5, DKK1, TNKS, CLIC4, SYNE1, YWHAG, DIAPH1, PPM1G, QKI, SUCLG1, RGP1, MTSS2, MAPK1, GOLT1B, LAMC1,
SLC39A9, ACVR1B, TICRR, STC2, ARFGEF2, GNS, HERC2, UBE2Q1, AAGAB, TCF3, TNFRSF10B, CKAP2, IQSEC1, TMED5, PRPF6, SCD, GSK3B, FEM1B, RCHY1, DDX52, U2AF2, ATL3, RPN2, SREBF1, PPP1R37,
POLR1A, GLUD1, ANP32E, GSPT1, DCTN4, GLYR1, ALG9, MACF1, GSR, KDELR3, ALDH3A2, RAB3GAP1, ATAD5, ANKRD52, DGKH, KIF5B, PALM2AKAP2, OSBP, PRKX, AP3D1, AGFG1, ANKRD13C, LIMK2, RNF139, CMTM6,
MTF1, EDEM2, BBC3, TSLIG3B, SMIM13, SART3, ADH5, ARIH1, RAPGEF1, ALDH4A1, DDI2, CIC, ALG8, FLII, PPP2CA, IDE, TMEM178B, ZFP91, MKNK2, SF3A3, CCDC50, POLR3B, MTPN, PDIA4, DCP2,
SEMA4F, TOP2A, E2F7, TPT1, ACACA, TPR, AXL, TRIB1, WDR75, EIF4B, RNF40, CTR9, PAICS, SEC16A, POLR1B, ARL8B, IPO7, EDIL3, DDX5, SRRT, LAPTM4B, SECISBP2L, DDX21, ATP2A2, HNRNPA2B1,
SFXN4, AMOTL2, MTCL2, CDC50A, EPC2, BLTP2, DDX17, PRKDC, KDM5C, PHLDA1, CLTC, NUP153, FBXL5, GPT2, TGFBI, GGNBP2, ADAM9, CPEB2, BAG6, EPRS1, RICTOR, PPT1, CTDSP2, MSL1, CDS1,
BCL2L11, ALG3, SMG1, ST13, ZSWIM6, PLEC, OSBPL10, NDUFA6, CAV1, DNA2, XPR1, PRPF8, TMF1, RUFY3, CCNT1, MAP4K4, POLA1, VPS35, CCND1, PPP1CB, MITF, ATRX, NCAPD2, FOSB, PAPOLA,
ABL2, ULBP3, EIF3A, LRPPRC, DMAC2, C5orf15, DHX32, CHD2, PSAP, TKT, SEL1L, SSH1, NCEH1, APC, USP46, BAIAP2L1, PSMC5, TXN2, GCN1, CDC5L, ADAM10, LMTK2, MDH1, USP22, CCDC93,
TRIM44, CNN2, MED13L, UGCG, ZFP36L2, PTPA, OTULIN, TMEM245, RPS6KB1, SLAIN2, USP31, SMC1A, TOP2B, DUSP5, GNE, GNAI3, CDC27, DDX24, SLC3A2, ITPK1, NARS1, LEMD2, PPIF, PLK2, CREB3L2,
ZNF107, KIF21A, CCDC6, RMDN3, CDC25A, NUP210, GALNT7, RNF213, CD55, MSL2, DYNLL2, SF3B2, BHLHE40, TMA7, RPL23A, CHIC1, CNN3, MNT, WASL, TRUB1, TUBB4B, NCKAP1, IREB2, UTP14A, ABHD10,
KDM2A, DMXL1, SPEN, FSBP, FSCN1, PTDSS1, CCT4, WDR26, MCM4, PXDN, CD164, CNIH1, ATXN10, HEG1, WIPI2, AKIRIN1, H1-2, NFAT5, PRPF19, PGM1, NAA50, DNAJC3, NBAS, RINT1, HIPK2,
ID3, ATP5MC3, COPA, LAMA3, URI1, ADORA2B, MRFAP1, APPBP2, USP24, SPIDR, DDX54, UBR4, MATCAP2, YAP1, FIP1L1, KRR1, FLNB, NPEPPS, ERGIC3, RBM8A, MAGEF1, BICD2, PLXND1, EIF3B, COIL,
GMDS, C5orf22, IRS1, REEP3, RNF217, MTCL1, KDM5A, SEPTIN9, NPTN, IER3, PPRC1, ZBTB41, RPLP0, PANK3, TMEM41B, WSB1, MRPS27, MTMR4, STIP1, GRIN2D, PPP1CC, PPP2R2A, ASXL1, FASN, HIF1AN,
EPB41L4A, SKIC2, CARNMT1, EPHB4, NRAS, SLK, DYNC1H1, KPNB1, CALM3, CCAR2, GARS1, SLC35F5, ACBD3, EIF4G1, AK4, SCAF8, THBS1, MMS22L, SETD1B, TLE3, FN1, LRATD2, HNRNPAB, INPPL1, MAP3K9,
MAT2A, DNM2, FBXW11, PDK4, HIC1, RPL37, MAK16, OAZ2, ITGA5, HSP90AA1, RSF1, DUSP6, EEA1, EIF3I, SPRED1, CDH1, LSM14A, NUP133, ATG3, FZD4, BIRC6, ELL2, GAPDH, SLC7A5, SLC25A5,
TM9SF3, ZNHIT6, ZNF708, ZCCHC3, BRWD3, TMEFF2, SOX4, PHLPP1, SF3B4, WDHD1, EMC8, WNK1, DHX15, GEMIN5, IRAK1, ZIC5, EDC4, SPTLC2, GNPDA2, EEIG1, FHIP2A, HNRNPA1, KITLG, SNRPD1, ROCK2,
MYOF, TOMM70, ZFYVE21, CCT5, TMEM131, LSM3, SF3B3, FKBP4, SERBP1, ZMAT2, MAP2K7, SMURF2, SESN2, FLNA, GYS1, PPP4R2, ZNF385A, NOTCH2, RANBP2, TRIP6, LMNB1, TJP1, KCMF1, AGO2, ANXA5,
STK39, UBN2, KMT2C, EML5, HNRNPUL2, MTR, POLG, SLC7A11, NOL11, ACTN4, NRDC, VAPA, POLR2B, DPY19L1, TENT4B, SNX19, MYBL2, FMNL2, SP1, STK24, SEC24C, ZNF430, TXNDC5, PWWP2A, AAK1,
PPME1, ARMC8, CNNM2, NOM1, SMURF1, PIP4K2B, LNPEP, XPO6, KHSRP, MDM2, SRRM2, TTYH3, NET1, NSFL1C, MCM6, MAP2K4, CAMTA1, CD109, CRIM1, TGM2, DSP, RASA3, PPP4C, KLF4, ZNF619,
CALM1, PABPC1, TRIO, SEC13, WBP2, ITGB4, POLR3C, XPNPEP1, SLC38A2, RPL13A, PKN2, IARS2, BEND7, MT-ND5, TNPO2, PHAF1, PRUNE1, RPL37A, CSF1, VCPIP1, IRS2, CDKN3, SRGAP2, BMPR2, LOC128125822,
BPTF, ACAP2, HECTD1, TMEM170A, MMD, PYGB, NUCKS1, ATXN2L, CAMK4, CASP8, SIK1, APEX2, SEC61A1, TSC22D2, BAZ2A, FADD, LAMB1, MAT2B, HIF1A, YWHAE, TUBA1B, WAC, EIF1, USP11, INTS1,
DVL2, ETF1, PIK3R4, ATP1A1, PPHLN1, LOC112694756, THAP12, WDR36, NUAK2, DOT1L, MOCOS, UBR1, FAM241A, RSBN1L, CDC25B, COPB2, TGOLN2, KPNA5, SLC4A7, NECTIN3, MTDH, ATP2C1, C6orf120, ICE1, ST14,
ENTPD7, LPGAT1, GLTP, EP300, EIF4EBP1, FAM120A, HNRNPD, NDEL1, KLF6, MARCHF6, NAV2, BAZ1B, SIX4, IQGAP1, F11R, COA7, CAPZA1, SLC46A3, RPS2, PARP14

Targets supported by HITS-CLIP, qCLASH (199):
ABCC4, ABI2, ACTR8, ADAMTS12, ADGRG6, ADSL, AJUBA, ALG10B, AP4B1, APOLD1, APRT, AREG, ARID4A, ARRDC4, ASPHD1, ATP5MG, ATP7B, B4GALT5, BRD1, BUB1, CAMK2D, CAPRIN1, CASK, CD47, CDK8,
CETN2, CHCHD2, CINP, CITED2, CNKSR2, CNKSR3, COG7, COL27A1, COPS2, CPLANE1, CPSF3, CRYBG3, CTH, CTSA, DDX28, DDX56, DHRSX, DIP2B, DIS3, DKK3, DOCK4, DOCK9, DPYD, DPYSL2, DUSP3,
DYSF, EFNB2, EFR3A, EIF3J, EIF5B, ENSG00000256500, ENSG00000258790, ENSG00000267228, ENSG00000283765, ENSG00000284431, ENSG00000285130, ENSG00000285238, ENSG00000289027, ENSG00000289517, ERO1A, ERO1B, ESYT1, EXOC8, EXT1, FAM133B, FARSB, FGG, FMC1-LUC7L2, FOSL2, FREM2,
GAK, GALNT4, GCC2, GPN3, GPR107, GTF2I, HEATR3, HKDC1, HOOK3, HOXA13, HPS3, INPP5F, ITFG1, ITGA6, ITGB3, ITM2B, KIF3A, KPNA4, LIPG, LLGL1, MAST4, MCM3AP, MDGA2, ME1, MED17,
MEGF9, METTL14, MFN1, MICU3, MIEN1, MOXD1, MPHOSPH8, MTHFD1, MVB12B, NAA25, NCBP3, NF1, NFS1, NOC3L, NOMO2, NOMO3, NRBF2, NSA2, OCRL, PDGFC, PHIP, PIGK, PKP2, PLEKHA3, POU6F2,
PPFIA1, PPP2R2D, PPP4R3A, PPP4R3B, PRKAR2A, PRTG, PTAR1, PTPRK, RAD50, RASA2, RASL11B, REPS1, RGPD5, RGPD6, RHOBTB3, RIF1, RNF103, RNFT1, ROR1, RPL10A, RPS6, RPS6KA3, RRM1, RRM2B, SAMHD1,
SAP30L, SEC23IP, SEPTIN10, SH3BGRL3, SKA2, SLC25A36, SLC2A13, SLC36A4, SMAD7, SMARCAD1, SMARCC1, SMOC1, SNX13, SNX4, SNX6, SORT1, SOWAHC, SPAG9, SQLE, SS18L1, SYDE1, SYNJ1, SYNJ2BP-COX16, TAF1A, TBL3,
THOC2, TLE1, TMEM33, TMSB4X, TMX2-CTNND1, TPP2, TRIM8, TSPYL2, TXLNG, U2SURP, UACA, UBA2, UBA6, UGGT1, USP12, VIM, WDFY1, WDR19, ZBED6, ZFAND3, ZNF485, ZNF493, ZNF66, ZWILCH

Targets supported by Luciferase Reporter Assay (3):
- IL10 (interleukin 10)
- MAP2K3 (mitogen-activated protein kinase kinase 3)
- RALB (RAS like proto-oncogene B)

Targets supported by Luciferase Reporter Assay, Microarrays, qPCR (1):
- IFNG (interferon gamma)

Targets supported by Luciferase Reporter Assay, Other (1):
PAX3

Targets supported by Luciferase Reporter Assay, PAR-CLIP (1):
- PPP2R5C (protein phosphatase 2 regulatory subunit B'gamma)

Targets supported by Luciferase Reporter Assay, PAR-CLIP, qCLASH (1):
- HOXA10 (homeobox A10)

Targets supported by Microarrays (1380):
ABCA8, ABCB5, ABCC6, ABCG2, ABCG8, ABI3, ABLIM2, ABO, ABTB3, ACD, ACKR2, ACOT4, ACOXL, ACSM2A, ACSM2B, ACTA1, ACTRT2, ADAD1, ADAM12, ADAM2, ADAM7, ADCK5, ADD2, ADGRE3, ADGRF2P,
ADGRG4, ADORA1, ADRB3, AGBL4, AGXT2, AIFM2, AKAP4, AKR1B10, AKR1C1, AKR1C2, ALDH1A2, ALDH8A1, ALX4, AMPD1, ANGPT4, ANGPTL1, ANKFN1, ANKRD36B, ANKUB1, ANO9, ANP32D, AOC1, APBB1IP, APCS, APOBEC2,
APOBEC3B, APOL5, ARAP3, ARFGAP1, ARG1, ARHGAP9, ARHGEF1, ARMC12, ARMCX5, ARSD, ARSF, ASB16, ASB17, ASIP, ASZ1, ATP10B, ATP6V1B1, ATP6V1G3, ATP8A2, ATP8B3, AVPR1B, BAK1, BATF, BBS12, BBS5,
BCAS1, BCKDHA, BCL2L14, BCO2, BEST3, BICDL2, BIRC7, BLNK, BLZF1, BMP3, BMP4, BNC2, BOLA1, BOLL, BRICD5, BSND, BTBD18, BTG4, BTLA, C11orf40, C11orf68, C11orf71, C12orf42, C16orf54, C16orf89,
C17orf78, C1orf115, C1orf87, C1orf94, C1QC, C1QTNF12, C1RL, C20orf144, C22orf42, C2orf80, C3AR1, C3orf18, C3orf22, C3orf62, C4orf17, C8orf34-AS1, C8orf82, C9, CA1, CA14, CABS1, CACNA1A, CACNA1E, CACNG1, CACNG3,
CADM2, CADM3, CALHM3, CALHM5, CALML3, CALN1, CAMP, CAPN13, CARD16, CARTPT, CASQ2, CASR, CATSPER3, CATSPERE, CATSPERT, CAVIN2, CBLIF, CBY3, CC2D2B, CCDC152, CCDC169, CCDC17, CCDC170, CCDC172, CCDC177,
CCDC190, CCDC198, CCDC33, CCDC60, CCDC78, CCDC80, CCDC88C, CCER1, CCK, CCKBR, CCL13, CCL21, CCL27, CCL28, CCL4, CCN5, CCNB3, CCNO, CCNP, CCR6, CCT8L2, CD163, CD1B, CD1C, CD1E,
CD2, CD200, CD27, CD28, CD300A, CD300LB, CD300LG, CD36, CD3E, CD5L, CD86, CDH18, CDH22, CDH23, CDH26, CDH3, CDH6, CDHR5, CDSN, CDX2, CDX4, CEL, CELA3B, CEND1, CEP112,
CFAP100, CFAP210, CFAP221, CFAP251, CFAP299, CFAP54, CFAP57, CFAP61, CFHR4, CFI, CHAC2, CHI3L1, CHIA, CHRNB4, CHST7, CIMAP3, CIMIP6, CITED1, CLCA4, CLDN14, CLDN8, CLEC12A, CLEC1B, CLEC4E, CLEC5A,
CLTB, CLUL1, CMPK2, CMTM1, CNBD2, CNTN6, CNTNAP3, COL19A1, COL1A1, COL25A1, COL4A5, COL4A6, COL8A1, CORIN, CORO6, CPE, CPN2, CRACR2B, CRAMP1, CREB3L4, CREG2, CRYGA, CRYGN, CRYL1, CSH1,
CSN3, CST4, CSTL1, CT55, CTNS, CTSE, CUBN, CXCL17, CXCL6, CXCR2, CXCR4, CXorf58, CXorf65, CYBA, CYLC2, CYP11A1, CYP19A1, CYP1A1, CYP1A2, CYP27C1, CYP2A6, CYP2C19, CYP46A1, CYP4V2, CYP8B1,
CYSLTR1, CYTL1, DACT2, DAND5, DAO, DAPL1, DAW1, DCAF12L1, DCD, DCHS2, DCN, DCSTAMP, DCTN3, DDX4, DEAF1, DEDD2, DEFA5, DEFA6, DEFB108B, DEFB118, DEFB119, DEFB121, DEFB125, DEFB126, DEFB127,
DEFB129, DENND2A, DGKQ, DHDH, DHRS2, DKK4, DLC1, DLGAP1, DLX1, DLX2, DLX4, DMP1, DMRTA2, DMTN, DNAAF1, DNAAF3, DNAH12, DNAH3, DNAH7, DOK5, DOK6, DPEP3, DPM2, DPPA4, DRC10,
DRD5, DSC1, DSCAM, DSCR8, DSPP, DUOX2, DUS3L, EBF1, ECEL1, EDA2R, EDDM3B, EDN3, EDNRA, EFCAB5, EFCC1, EFEMP2, EGFL6, EHD2, EID2B, EID3, EIPR1, ELAVL4, EMCN, EML2-AS1, ENGASE,
ENKD1, ENSG00000159239, EPHA3, ERBB2, ERCC2, ERICH4, ERICH5, ERICH6, ERP27, ERVW-1, ESM1, ETFBKMT, ETV7, EVC2, EVI2B, EYA2, F2RL2, FABP7, FAM124A, FAM167A, FAM186B, FAM221A, FAM30A, FAM47A, FANCC,
FAP, FATE1, FBP1, FBXL6, FBXO15, FBXO25, FBXO36, FBXO39, FBXO40, FBXO6, FCGR2A, FCHSD1, FCRL2, FCRL4, FCRL5, FDCSP, FDXACB1, FFAR2, FGF10, FGF20, FGF23, FGF3, FGF5, FGFBP1, FGFBP2,
FHL3, FHOD3, FIMP1, FKBP1B, FKBP6, FLG2, FLT3, FLT3LG, FMN2, FMO2, FMO6P, FN3K, FNDC7, FNDC9, FOXB1, FOXD3, FOXH1, FPGT, FRG1BP, FRMD4B, FRMD5, FRMPD4, FRS3, FSHB, FUOM,
FXYD3, GABRA4, GAD2, GADD45G, GADL1, GAGE1, GAL, GALNT15, GAPDHS, GARIN1B, GARIN3, GAS2L2, GBP1, GBP2, GC, GCA, GCG, GCSAML, GDF9, GDPD3, GEMIN8, GET3, GFI1B, GH1, GHRH,
GIMAP4, GIMAP8, GIP, GJB5, GLI3, GLI4, GLIPR1L1, GLIPR2, GLOD5, GLRB, GLT1D1, GLYAT, GLYATL1, GLYATL2, GMFG, GMIP, GML, GNAT3, GNG11, GNG3, GOLGA6L6, GOT1L1, GPC6, GPLD1, GPR12,
GPR141, GPR39, GPR6, GPR85, GPRC5D, GPX5, GRAMD2A, GRHL2, GRHL3, GRID2, GRIK2, GRM1, GRM7, GSG1, GSTM5, GTF2A1L, GTF2H4, GTSE1-DT, GUCA2B, GYPA, GYPB, GZMH, GZMK, H1-10, H2AC14,
H2AC16, H2AC4, H2BC11, H2BC13, H2BC14, H2BC17, H2BC3, H2BC4, H3-4, H3C11, H3C7, H4C13, HAAO, HABP2, HAMP, HAND1, HAO2, HAPLN3, HAUS2, HAVCR2, HBD, HBQ1, HCG27, HCN4, HEMGN,
HENMT1, HES2, HES4, HESX1, HIF3A, HJV, HK3, HLA-DQA1, HLA-DQB2, HMGCS2, HOATZ, HOGA1, HOXA2, HOXA3, HOXA7, HOXD12, HPCAL1, HPGDS, HRCT1, HRG, HTN3, HTR3A, HTR5A, HTR7, HTRA4,
HYAL4, HYDIN, HYI, IAPP, ICAM2, IDO1, IDO2, IFI16, IFI44L, IFITM3, IFNA14, IFNA16, IFNA21, IFT43, IGLL1, IGSF9B, IHO1, IKBKE, IL12B, IL17F, IL18, IL18R1, IL22, IL22RA2, IL23A,
IL2RA, IL2RB, IL31RA, IL32, IL36B, IL36G, IL36R, IL40, IL6, IMPG1, INSC, IPO11, IQCH, IQUB, IRAG1, IRAK1BP1, IRX3, IRX5, ITGB1BP2, ITIH3, IVL, IZUMO2, JAK3, JAKMIP3, JHY,
KBTBD3, KCNA2, KCNA5, KCNC4, KCNE4, KCNH3, KCNH5, KCNH8, KCNJ10, KCNJ2, KCNJ9, KCNK12, KCNK17, KCNK4, KCNQ2, KCNS1, KCNT1, KCNV1, KCTD17, KHDRBS2, KIAA0087, KIF27, KIFC2, KIR2DL1, KIR2DL4,
KIR3DL1, KIR3DL3, KIR3DX1, KIT, KLHDC7B, KLHL17, KLHL31, KLHL35, KLHL6, KREMEN2, KRT1, KRT15, KRT23, KRT24, KRTAP11-1, KRTAP2-1, KRTAP4-2, KRTAP4-8, KRTAP5-9, L3MBTL3, LAG3, LAMB4, LCN12, LCT, LDAF1,
LDHD, LDOC1, LEP, LEPR, LGR5, LHFPL6, LHX8, LILRA1, LILRA4, LIM2, LINC00692, LINC01551, LINC01553, LINC01587, LINC01620, LINC01664, LIPJ, LIX1, LMNTD1, LMNTD2, LMO7DN, LOC100996385, LOC730098, LOXHD1, LOXL4,
LRGUK, LRP5L, LRRC18, LRRC2, LRRC20, LRRC39, LRRC43, LRRC46, LRRC56, LRRC61, LRRC66, LRRC69, LRRIQ1, LTC4S, LURAP1, LY6H, LYPD6B, MAB21L2, MACROD1, MACROD2, MAEL, MAGEA10, MAGEA11, MAGEA6, MAGEB18,
MAGED1, MALL, MAP3K19, MARCHF11, MARCHF2, MARCO, MAS1L, MAST3, MB, MCHR1, MCMDC2, MCPH1, MCRIP2, MCTP2, MDH1B, ME3, MECR, MEI1, MEOX2, MEP1A, MFNG, MGAT4EP, MGP, MIEF2, MIF4GD,
MIR1915HG, MLKL, MMEL1, MMP11, MMP17, MMP26, MNS1, MOB3C, MOBP, MON1A, MORN2, MPP4, MPPED2, MRAP2, MRPL4, MS4A14, MS4A2, MS4A3, MS4A6A, MS4A7, MSC-AS1, MSRB2, MSX2, MT1F, MT1G,
MT4, MTG1, MTNR1B, MUC1, MUC3A, MUC4, MUC5AC, MXRA8, MYBPC2, MYCBPAP, MYEOV, MYF6, MYH1, MYH8, MYL10, MYO3A, MYOD1, MYRIP, MZT2B, NAALADL1, NANOG, NANOS2, NAT1, NBPF4, NBPF9,
NCF2, NCKAP1L, NDUFA11, NDUFV1-DT, NEURL3, NEUROD4, NEUROG3, NHERF2, NIBAN3, NICN1, NICOL1, NINJ2, NKPD1, NKX2-3, NLRC5, NLRP11, NLRP4, NLRP8, NMBR, NME8, NMRK2, NMU, NMUR2, NOD2, NOX5,
NOXA1, NPM2, NPPB, NPR3, NPTX1, NR2E1, NR4A3, NRG2, NRM, NT5C, NTHL1, NTM, NTNG1, NTRK1, NUDT10, NUDT11, NUDT18, NXNL2, NXPE4, NXPH4, ODAD1, OLFM3, OLFML1, OLFML3, OMD,
OPHN1, OPRPN, OR10A4, OR10A5, OR10C1, OR10H1, OR1A1, OR1F1, OR1G1, OR1Q1, OR2B2, OR2C3, OR2F2, OR2J3, OR2K2, OR2L13, OR2L2, OR2M4, OR5H1, OR5I1, OR5J2, OR5P3, OR7A10, OR7A5, OR7D2,
OTUB2, OVOL1, OVOL2, P2RY13, PAEP, PAGE4, PALMD, PAPPA2, PAQR8, PARP3, PARS2, PATE1, PAX2, PAX5, PCDHB13, PCDHB16, PCDHB8, PCDHGA1, PCDHGA8, PCDHGC4, PCED1B, PCK1, PCOLCE, PCYT1B, PDCL2,
PDGFD, PDX1, PEMT, PEX16, PF4, PGCKA1, PGLS, PGLYRP3, PGM5, PHKG1, PHLDA2, PHOX2B, PHYHD1, PI16, PIDD1, PIGR, PIH1D2, PIP, PITX1, PLA2G5, PLA2G7, PLAAT2, PLAAT4, PLAC1, PLCB4,
PLCD1, PLEKHA2, PLEKHG6, PLXDC2, PLXNB1, PMP2, PMP22, PNLIPRP3, PNMT, PNPLA3, PNPLA5, PODNL1, POM121L2, POR, POTEG, POU1F1, POU4F1, POU4F2, POU5F1B, POU5F2, PPDPFL, PPEF1, PPM1M, PPP1R1A, PPP5D1P,
PRADC1, PRAME-AS, PRAMEF10, PRAMEF12, PRB1, PRCD, PRDM14, PRDM7, PRICKLE3, PRKACG, PRKCZ, PRKN, PRL, PRMT3, PRORY, PRR36, PRSS3, PRSS33, PRSS35, PRSS36, PRSS54, PRSS58, PRX, PSG4, PSG5,
PSG6, PSG7, PSG9, PSKH2, PSMA8, PSTPIP2, PTGIR, PTGR1, PTGR2, PTK6, PTPRU, PTTG2, PYCARD, PYCR3, PYGM, PZP, R3HDM4, RAB36, RAB42, RABEP2, RAD21L1, RAET1E, RAMP2, RAMP3, RAPSN
